Organism: Homo sapiens
Source: ChEA3 tissue library, endocrine glands
Content: genes co-expressed with the factor in samples of this tissue

Co-expressed genes (300):
RP11-294C11.3, RP11-95M15.2, OR4H6P, LONRF2P1, RP11-294C11.8, C11orf87, RP11-294C11.7, RP11-299H22.4, ARL14EPL, AC091813.2, GOLGA2P11, RP11-294C11.11, CTD-2287O16.3, ST13P12, ALX1, RP11-618P13.1, AC073109.2, RP11-697E23.1, PRPF19P1, NLRP10, RPS19P6, OR4Q1P, NR1D1, CLDN14, RNASEH1P1,
AC171558.3, AC171558.1, RP11-294C11.9, OR11J2P, AC171558.2, HAUS6P2, RP11-294C11.1, TARDBPP1, NIPAL4, CEBPB, SGCZ, RP11-341G5.2, MMP3, OR11J5P, RP11-299H22.3, IL20, MAGEB1, SPANXB1, ZNF299P, ACTR3BP4, RP11-651J20.1, CEACAMP6, AC139712.2, COLEC10, H1-6,
VWC2L, RP11-472E5.3, CTD-2083E4.5, RPL7P18, KRT34, RP11-193H5.2, RP11-983G14.2, IL13RA2, MAGEC3, IRS2, KLHL21, MMP1, CYP4A22, MYEOV, RNF103, CPA4, OR4F15, PDE7B, RMND5A, SPANXC, DDX43P1, CSN1S1, TEKT4, OR4N4, FOXL1,
OR11H3P, RP11-781M16.1, TNRC18P1, CCDC144NL, RFPL4A, CSN2, CBLIF, RP11-78F17.3, SETP6, TPD52L3, TFF2, RP11-69H14.9, CEACAMP8, RP5-1049G16.4, RND3, CENPIP1, OR4N3P, ANKRD30A, LVRN, SPANXD, RP11-200A13.1, DKK3, RPP40P1, RP11-983G14.5, CSF2,
LINC00431, RP11-81B23.1, LHX1, KLF7, UBE2V1P12, DKK1, PLPP4, GADD45B, CEACAMP10, AMTN, POTEM, ANKRD33, SPRY4, KLF7P1, NGF, CCT5P1, AC009303.3, CTD-2010I16.1, FOLR3, AC093616.4, TP53TG5, ZBTB43, NCOA3, CSN3, CTD-2533G20.1,
PSG6, BCLAF1P1, UNC5D, PYDC2, PSG3, RP11-170N16.2, SERPINB7, NAA11, RNF103-CHMP3, MCTP1, TEX13B, RAB3B, CEP295NL, SERTAD2, CTD-2026D23.1, TMCC1P1, ZNF296, PSG11, S1PR3, CYCSP38, HCG4B, PALM2AKAP2, GNPDA1, PTPRR, EPG5,
STATH, RPS3P2, MAPKAPK5P1, IL12A, WTAPP1, TSC22D2, MAFG, SPATA16, RP11-294C11.10, ZNF335, OR2H2, ADORA2B, RPL18AP3, TRIML2, AC133644.3, GPR150, TIMP2, CTAG2, PLCZ1, ZNF280A, NF1P6, PSG7, MSANTD2P1, MYCT1, PHF2P2,
AC005336.4, RP11-288C17.1, PTGES3P5, RP11-496I2.5, CRY1, RPS8P10, DEFB1, GULP1, OR4F14P, RP11-290L1.4, HIVEP1, KDSR, GABRQ, SLC6A15, MMP13, ZDHHC20P4, VTA1P2, SNX19P2, TRIML1, BRDTP1, ANKRD30BP1, XAGE1B, MPP3, DNMT3B, CDH13,
TMPRSS11F, MAGEB2, POU3F1, ANKRD50, SOCS1, CYP4F11, FKBP15, EPHB2, LITAF, OR51J1, NBPF21P, GTF2IP3, JARID2, MID1, SPANXA1, SPANXA2, AL356585.1, AL356585.2, OR51A10P, RP11-278I4.1, OR51K1P, HBEGF, NLRP3P1, RP11-345K9.3, PATL1,
PI3, DOK5, OR11H13P, NAP1L4P1, HNRNPA3P9, CDK5R1, ITPRIP, SYS1, SLFNL1, GTF2IP6, PSG9, CARD18, VGLL3, PLEKHM1, CTD-2102P23.1, ZNF137P, RRAGC, PABPC1P7, ANO3, AC004231.7, BACH1, SPATA31C2, CD177P1, HEXA, RPL21P133,
XAGE1A, STX3, HTN3, SOX5P1, CSAG3, OACYLP, VPS37B, ZKSCAN7P1, UBTD2, TENT4A, RPSAP52, SQSTM1, RP11-526D8.7, RP11-252I13.1, ULBP2, DEFB116, AC005336.5, ALOXE3, VENTXP5, TMED7-TICAM2, FNIP1, PPP4R4, TNFSF9, PSG10P, IL11,
ADAM20P3, HCG4P7, GJC1, AC068491.3, TPP1, OR52D1, AJAP1, P2RY1, DUSP3, MAT2A, RP11-669M2.2, CNOT6LP1, SMCR8, OTUD3, NR1D2, ZPR1P1, C12orf56, UGT1A10, LIMA1, CTD-2501B8.1, PSMB3P2, DUSP4, RP11-983G14.3, TENT5B, OR4G4P

Transcription factor: FOXC2 (forkhead box C2)
